Organism: Homo sapiens
Source: Enrichr library BioPlex 2017
Set type: proteins that physically interact with the named protein or belong to its complex
Resource: http://bioplex.hms.harvard.edu/

Genes (15):
- CDK7 (cyclin dependent kinase 7)
- CREG1 (cellular repressor of E1A stimulated genes 1)
- CSTF1 (cleavage stimulation factor subunit 1)
- DHRSX (dehydrogenase/reductase X-linked)
- GATAD2B (GATA zinc finger domain containing 2B)
- GDAP2 (ganglioside induced differentiation associated protein 2)
- MBD3 (methyl-CpG binding domain protein 3)
- MTA2 (metastasis associated 1 family member 2)
- PDZK1 (PDZ domain containing 1)
- PRKAR1A (protein kinase cAMP-dependent type I regulatory subunit alpha)
- SPAG9 (sperm associated antigen 9)
- TRAPPC2 (trafficking protein particle complex subunit 2)
- USP22 (ubiquitin specific peptidase 22)
- WDFY2 (WD repeat and FYVE domain containing 2)
- ZNF576 (zinc finger protein 576)

Set: ZBED1
